Organism: Mus musculus
Source: Alliance of Genome Resources disease annotations
Evidence codes: IEA electronic annotation

Associated genes (1):
- Zic3 (zinc finger protein of the cerebellum 3): implicated via orthology, IEA based on ZIC3 (Hsa)

Disease: visceral heterotaxy 1
A visceral heterotaxy that is characterized by randomization of the placement of visceral organs, including the heart, lungs, liver, spleen, and stomach and that has material basis in mutation in the ZIC3 gene on chromosome Xq26.
Identifier: DOID:0051016
Synonyms: congenital heart defects, multiple types, 1, X-Linked; dextrocardia with other cardiac malformations; Heterotaxy, Visceral, 1, X-Linked; Heterotaxy, Visceral, X-Linked; HTX1; laterality, X-linked
Parent terms: is a visceral heterotaxy; is a X-linked recessive disease; is a Congenital Heart Defects, X-Linked; is a Congenital Heart Defects, Multiple Types; is a dextrocardia
